# Fasciculation

Organism: Homo sapiens
Source: Harmonizome dataset CTD Gene-Disease Associations
Set type: disease
Association: gene-disease associations by manual literature curation
Measurement: association by literature curation

Fasciculations are observed as small, local, involuntary muscle contractions (twitching) visible under the skin. Fasciculations result from increased irritability of an axon (which in turn is often a manifestation of disease of a motor neuron). This leads to sporadic discharges of all the muscle fibers controlled by the axon in isolation from other motor units. (Human Phenotype Ontology, HP_0002380)

Genes (15):
- BCHE (butyrylcholinesterase)
- CHRNB2 (cholinergic receptor nicotinic beta 2 subunit)
- CHRNA4 (cholinergic receptor nicotinic alpha 4 subunit)
- CHRNB4 (cholinergic receptor nicotinic beta 4 subunit)
- CHRNA3 (cholinergic receptor nicotinic alpha 3 subunit)
- HTR3A (5-hydroxytryptamine receptor 3A)
- CHRNA7 (cholinergic receptor nicotinic alpha 7 subunit)
- FOS (Fos proto-oncogene, AP-1 transcription factor subunit)
- TNF (tumor necrosis factor)
- IL1B (interleukin 1 beta)
- CHRM3 (cholinergic receptor muscarinic 3)
- IL6 (interleukin 6)
- CHRM1 (cholinergic receptor muscarinic 1)
- CASP3 (caspase 3)
- NOS2 (nitric oxide synthase 2)

Link: http://ctdbase.org/detail.go?type=disease&acc=MESH:D005207
